GM1 gangliosidosis
Mus musculus, Rat Genome Database disease ontology annotations

A gangliosidosis that is characterized by progressive destruction of nerve cells in the brain and spinal cord and that has material basis in mutations in the gene encoding beta-galactosidase-1 (GLB1) resulting in build up of GM1 ganglioside.

Identifier: DOID:3322
Synonyms: Beta-Galactosidase-1 (GLB1) Deficiency; beta galactosidase 1 deficiency; Beta Galactosidase 1 Deficiency Disease; beta Galactosidase Deficiency; Beta Galactosidosis; Deficiencies, GLB1
Parent terms: is a gangliosidosis
Child terms with annotated genes: GM1 gangliosidosis type 3 (1); GM1 gangliosidosis type 2 (1); GM1 gangliosidosis type 1 (3)
Evidence codes: IAGP association of genotype and phenotype; IDA direct assay; ISO sequence orthology

Genes annotated directly (1):
- Glb1 (galactosidase, beta 1): IAGP from MouseDO; ISO from CTD; ISO from ClinVar PMID:10338095; 2 more | treatment, IDA PMID:25964428

Further genes annotated to more specific terms (2):
- Msh6 (mutS homolog 6)
- Cdh1 (cadherin 1)
